PMC8674185-Table 7.Xlsx-475 Overlapping genes-BMP2K BMP2K
Homo sapiens, Enrichr library Rummagene kinases

Study: PMC8674185
Set type: gene sets mined from supplementary tables of open-access papers
Resource: https://rummagene.com/

Genes (481):
LPAR6 ISG15 PARP2 ANXA5 CHURC1-FNTB PPARA EPHA7 ARAF TGFB3 MMP17 BCR CD9 FUT4 DRD1 BRSK2 NCOA3 TRPV6 FGL2 GRIK4 CD276 CD4 CEBPB JAK3 SOCS1 LOXL2
CNTF NUAK2 IRF8 ADCY1 BACH1 ELK3 SPEG KCNC4 VDAC3 TLR7 PDE2A MMP15 SDC2 CTF1 STYK1 ADRB1 FN3K MMP14 DLL1 EPHA5 EPHB3 STAT6 CRY1 MYD88 GPX1
JAK1 CHIT1 PAK4 EDNRB FPR2 GPR84 LPAR5 PCSK5 BTK CLCN2 PTGIS NEDD4 RUNX2 HRH3 CRHBP NRG1 MGAT2 AHR PYGL CLCF1 CASP7 ADCY5 C1QB FOXC1 RNF43
MTM1 FPR1 NRG4 OLR1 KLK7 IRF3 KMT2A ASIC1 KCNQ2 TREM2 EPHA4 PAK1 BMP1 CD14 KIT VIP GSK3B ICAM1 JAG2 APOE G3BP1 CDK2 DDR1 KCNA2 CBR1
MUC1 ARRB1 ROCK1 PTK7 ST14 CXCR4 GPR63 ABCC8 NFKB2 HDAC7 CD37 RENBP KCNT1 AKT3 CD59 STMN1 CLIC1 CD86 ARSA MKNK1 KCNB1 FOLR1 TAP1 DYSF EPCAM
GRM2 BCAT2 CXCL3 TESK2 SCN9A EPHA6 RIGI MERTK FKBP5 PKN2 DLG4 TLR1 KCNH3 PDE1B TRAF6 LATS2 CCL3 CCL5 HPGDS IRF1 LIMK1 RTN4 E2F3 CCL2 VDAC2
KCNA3 PML LIMK2 VCAM1 FZD7 GRM7 MTMR1 ANK1 FGF1 CDK5 FBXW7 NR0B1 BST2 BIRC3 RUNX1 C5AR1 KCNN1 PDK3 EDN1 AOAH TRPV2 KCNK9 IL18 NTRK3 SIGLEC6
ANXA1 FOSL2 DLL3 SCN8A KCNN4 FPR3 KAT2B UCHL5 AAK1 GPR12 BRSK1 PTPRC HCN4 GRM5 ANXA2 NEK1 NFKB1 IGF1R TLR2 CSF1 NCAM1 CASP3 S1PR3 GRIK2 PDPK1
TREM1 HCK KAT6B RIPK2 NQO2 BRPF3 HGF CBL KCNC1 RORB NRP1 NQO1 ABCA1 PDE1A EPHB6 KCNJ5 DGAT2 WNK3 STK33 IL1A HCN2 NAMPT ASIC2 TEP1 OPHN1
SCN3A KCNT2 STAT1 CCR1 BRPF1 CASP6 KCNB2 LIFR KYNU DNPEP KCNC3 SRC OSMR ERBB4 SFRP4 P2RY6 EPHB1 JUN PNKP BRAF BRD3 MMP16 FNTA ITPR1 SOCS3
KCNJ3 BMPR2 JAK2 PDGFA TLR6 HNMT CDK8 EDNRA SUMO1 STK38 FOLR3 TRPM2 DDR2 KCNQ3 CDKL1 GRM3 EGR1 TLR3 ABCC9 PPARG KCNC2 CCR5 SMO FOXP1 KCNJ9
GRM4 EPHB4 PEPD CCL18 TRPC3 IGF1 EHMT2 NPY1R CXCL1 KCNQ5 ACVR1 SP1 RGMA RUNX3 MKNK2 WNT7A PTPRS SMAD1 GDNF GHR IL16 CSF3R LYN GPR34 IL1R1
ITPR2 P2RX4 PLCB1 THRB KCND1 S1PR1 BMP2 KHK DCLK1 TAOK3 GCH1 LAMP1 FOSL1 ADRB2 SATB1 SETD7 TSPO GALR1 KCNJ4 KCNH2 FGF14 FOLR2 YAP1 CD44 TGFB2
C1S E2F1 NPY5R IRAK3 KLF4 PPT1 REL CBX7 P4HA1 SCN2A GSTP1 PDE3A PTBP1 RTN4R FNTB GRIA3 GEM IL1B MANF ANXA2P2 CNTLN PDGFB MAPK3 SKP2 HDAC1
BCL6 EPHA8 SGK1 FGF2 MCHR1 LY96 GRN ZEB2 TXNIP UBP1 FOS PLTP LGMN PRDX4 UPP1 LTC4S NOD1 CNGA3 GRM1 SPHK1 KCNA1 NLRP3 RORA IL15 TYRO3
KDM5B KCNK3 ERAP1 VIPR1 QPCT OAT ASGR1 MAP4 FADS2 KCNN3 KCNQ1 CD3E GRM8 TPP1 CCL3L3 HPSE KCNA4 CDKL2 SCG3 DPYD KCNA5 HMOX1 KCND3 CASP5 LGR5
HRH1 NR4A3 NR1D1 CXCL2 CNTFR CD7 GRIA2 KCNH1 PIM1 CD38 STAT3 MYLK PAK2 BCL2 SIK2 SMAD7 UCHL1 UCP2 GRIA4 WNT5A HDAC4 CASP8 GAS6 BACE2 LRP1
PLD2 ECE2 WEE1 GPR17 NUAK1 DGAT1 VIPR2 TLR5 NLRC5 SRPK2 EPHA2 ATF3 RXFP1 HCN1 FOXO1 PDE8A HSPB1 GALC MTF1 MYCN PTAFR ECE1 CAV1 SCN1A HSPB8
CASP4 CD33 LIPG CD83 PLK2 L1CAM FAS ACKR3 TLR4 GSK3A SMYD2 PDE4D NOS1 DEK CCL3L1 PDPK2P GPR85 CASP1 HIF1A NEK6 MGLL DMPK LPAR2 CSF1R FLNA
IMPA2 LEPR SOAT1 DYRK3 ERF FGR
